Sesbania rostrata: curated Gene Ontology annotations
Source: UniProt-GOA
Evidence codes: ISS sequence or structural similarity

nucleus (cellular component, GO:0005634)
- GLB2 (Leghemoglobin 2): located in, ISS
- GLB3 (Leghemoglobin 3): located in, ISS
